# MicroRNA MIR1233 family (MIR1233)

Organism: Homo sapiens
Source: HGNC gene groups

References: PMID:23402294.

Members (2):
- MIR1233-1 (microRNA 1233-1)
- MIR1233-2 (microRNA 1233-2)

Identifier: HGNC group 1860
Parent terms: subgroup of MicroRNAs (MIR)
